Phenotype: Hypotonia
Organism: Homo sapiens
Source: Human Phenotype Ontology gene annotations (part 1 of 5)
Further genes annotated only to more specific terms: 449
Hypotonia is an abnormally low muscle tone (the amount of tension or resistance to movement in a muscle). Even when relaxed, muscles have a continuous and passive partial contraction which provides some resistance to passive stretching. Hypotonia thus manifests as diminished resistance to passive stretching. Hypotonia is not the same as muscle weakness, although the two conditions can co-exist.
Identifier: HP:0001252
Synonyms: Low muscle tone; Low or weak muscle tone; Muscle hypotonia; Muscular hypotonia
Parent terms: is a Abnormal muscle tone
Child terms with annotated genes: Facial hypotonia (57); Generalized hypotonia (700); Neonatal hypotonia (202); Severe muscular hypotonia (70); Axial hypotonia (364); Floppy infant (205); Appendicular hypotonia (27); Oral motor hypotonia (3); Frog-leg posture (3)

Genes with this phenotype in their diseases (1512):
- PRMT7 (protein arginine methyltransferase 7): short stature-brachydactyly-obesity-global developmental delay syndrome (OMIM:617157, 5/6)
- NDUFAF8: Isolated complex I deficiency (ORPHA:2609, very frequent)
- NDUFS2: mitochondrial complex I deficiency, nuclear type 6 (OMIM:618228, 1/6); Isolated complex I deficiency (ORPHA:2609, very frequent)
- SYNJ1: developmental and epileptic encephalopathy, 53 (OMIM:617389, 6/7)
- CDC40: pontocerebellar hypoplasia, type 15 (OMIM:619302, 6/9)
- WLS: Zaki syndrome (OMIM:619648, 2/8)
- SIL1: Marinesco-Sjogren syndrome (OMIM:248800, 29/29); Marinesco-Sjögren syndrome (ORPHA:559, very frequent)
- FILIP1: neuromuscular disorder, congenital, with dysmorphic facies (OMIM:620775, 5/8)
- EMILIN1: arterial tortuosity-bone fragility syndrome (OMIM:620908, 2/6)
- ALG1: ALG1-congenital disorder of glycosylation (OMIM:608540); ALG1-CDG (ORPHA:79327, very frequent)
- GJA5: chromosome 1q21.1 deletion syndrome (OMIM:612474, 5/21)
- SLC18A2 (solute carrier family 18 member A2): brain dopamine-serotonin vesicular transport disease (OMIM:618049, 1/1)
- KCNJ11: Isolated permanent neonatal diabetes mellitus (ORPHA:99885, occasional); Transient neonatal diabetes mellitus (ORPHA:99886, occasional)
- APC2: Sotos syndrome (ORPHA:821, frequent); cortical dysplasia, complex, with other brain malformations 10 (OMIM:618677, 10/12)
- ALDOA: glycogen storage disease due to aldolase A deficiency (OMIM:611881, 1/1)
- RALA: Hiatt-Neu-Cooper neurodevelopmental syndrome (OMIM:619311, 10/11)
- PIEZO2: Marden-Walker syndrome (OMIM:248700); Marden-Walker syndrome (ORPHA:2461, very frequent)
- PAX8: hypothyroidism, congenital, nongoitrous, 2 (OMIM:218700); Thyroid hypoplasia (ORPHA:95720, very frequent); Athyreosis (ORPHA:95713, very frequent); 1 more
- DGUOK: mitochondrial DNA depletion syndrome 3 (hepatocerebral type) (OMIM:251880)
- MLXIPL: Williams-Beuren syndrome (OMIM:194050, frequent)
- CHRNA7: 15q13.3 microdeletion syndrome (ORPHA:199318, occasional); chromosome 15q13.3 microdeletion syndrome (OMIM:612001, 9/18)
- ZBTB18: intellectual developmental disorder, autosomal dominant 22 (OMIM:612337)
- AP4M1: hereditary spastic paraplegia 50 (OMIM:612936, 5/5); Severe intellectual disability and progressive spastic paraplegia (ORPHA:280763, very frequent)
- DHTKD1: 2-aminoadipic 2-oxoadipic aciduria (OMIM:204750, 1/2); 2-aminoadipic 2-oxoadipic aciduria (ORPHA:79154, occasional)
- GLB1: GM1 gangliosidosis type 1 (OMIM:230500, 111/115)
- HID1: developmental and epileptic encephalopathy 105 with hypopituitarism (OMIM:619983, 6/7)
- NDUFS7: Isolated complex I deficiency (ORPHA:2609, very frequent)
- MEGF8: MEGF8-related Carpenter syndrome (OMIM:614976, 2/5)
- TBL2: Williams syndrome (ORPHA:904, frequent)
- UNC13A: intellectual developmental disorder with seizures and dysmorphic facies (OMIM:621457, 1/1); neurodevelopmental disorder with speech delay, movement abnormalities, and seizures (OMIM:621456, 7/12); neurodevelopmental disorder with hypotonia, epilepsy, and absent speech (OMIM:621455, 7/8)
- POLA1: X-linked intellectual disability, van Esch type (OMIM:301030, 4/9)
- TCN2: transcobalamin II deficiency (OMIM:275350, 2/4)
- WASHC5: 3C syndrome (ORPHA:7, very frequent); Ritscher-Schinzel syndrome 1 (OMIM:220210)
- PPIL1: pontocerebellar hypoplasia, type 14 (OMIM:619301, 6/9)
- RRAS: Noonan syndrome (ORPHA:648, frequent)
- SLC3A1: Hypotonia-cystinuria syndrome (ORPHA:163690, very frequent); 2p21 microdeletion syndrome (ORPHA:163693, very frequent)
- SCUBE3: short stature, facial dysmorphism, and skeletal anomalies with or without cardiac anomalies 2 (OMIM:619184, 2/14)
- HLCS: holocarboxylase synthetase deficiency (OMIM:253270); Holocarboxylase synthetase deficiency (ORPHA:79242, very frequent)
- TRAPPC10 (trafficking protein particle complex subunit 10): neurodevelopmental disorder with microcephaly, short stature, and speech delay (OMIM:620027, 8/8)
- TMEM222: neurodevelopmental disorder with motor and speech delay and behavioral abnormalities (OMIM:619470, 10/15)
- HECTD4: neurodevelopmental disorder with seizures, spasticity, and complete or partial agenesis of the corpus callosum (OMIM:620250, 4/7)
- FBXW7: developmental delay, hypotonia, and impaired language (OMIM:620012, 22/35)
- POLR3A: Wiedemann-Rautenstrauch syndrome (OMIM:264090)
- SLC9A7: intellectual developmental disorder, X-linked 108 (OMIM:301024, 2/5)
- PTPN11: Noonan syndrome (ORPHA:648, frequent)
- SLC5A5: Familial thyroid dyshormonogenesis (ORPHA:95716, occasional)
- POLG2: progressive external ophthalmoplegia with mitochondrial DNA deletions, autosomal dominant 4 (OMIM:610131, occasional)
- GRID2: autosomal recessive spinocerebellar ataxia 18 (OMIM:616204, 6/7)
- DEAF1: intellectual disability, autosomal dominant 24 (OMIM:615828, 1/4); intellectual disability-epilepsy-extrapyramidal syndrome (OMIM:617171, 3/3)
- PNKP: microcephaly, seizures, and developmental delay (OMIM:613402)
- SLC2A10: Arterial tortuosity syndrome (ORPHA:3342, occasional); arterial tortuosity syndrome (OMIM:208050, occasional)
- DPM1: congenital disorder of glycosylation type 1E (OMIM:608799)
- PTCHD1: autism, susceptibility to, X-linked 4 (OMIM:300830, occasional)
- GAMT: Guanidinoacetate methyltransferase deficiency (ORPHA:382, very rare); guanidinoacetate methyltransferase deficiency (OMIM:612736, 2/2)
- AAAS: Triple A syndrome (ORPHA:869, occasional)
- RB1: Monosomy 13q14 syndrome (ORPHA:1587, frequent)
- MTFMT: nuclear type mitochondrial complex I deficiency 27 (OMIM:618248, 1/2); combined oxidative phosphorylation defect type 15 (OMIM:614947, occasional)
- ADCY6: lethal congenital contracture syndrome 8 (OMIM:616287, 2/2); Hypomyelination neuropathy-arthrogryposis syndrome (ORPHA:2680, very frequent)
- ITGAV: immune dysregulation, neurodevelopmental defects, and colitis (OMIM:621375, 1/2)
- GNB1: intellectual developmental disorder, autosomal dominant 42 (OMIM:616973, 11/13)
- ESS2: velocardiofacial syndrome (OMIM:192430, 29/38)
- RASA2: Noonan syndrome (ORPHA:648, frequent)
- GUF1: developmental and epileptic encephalopathy, 40 (OMIM:617065, 3/3)
- CPA6: Genetic epilepsy with febrile seizure plus (ORPHA:36387, occasional)
- ALDH5A1: Succinic semialdehyde dehydrogenase deficiency (ORPHA:22, very frequent); succinic semialdehyde dehydrogenase deficiency (OMIM:271980)
- GABBR1: neurodevelopmental disorder with language delay and variable cognitive abnormalities (OMIM:620502, 2/4)
- PROP1 (PROP paired-like homeobox 1): Hypothyroidism due to deficient transcription factors involved in pituitary development or function (ORPHA:226307, occasional)
- BCL11A: 2p15p16.1 microdeletion syndrome (ORPHA:261349, frequent)
- UBE4B: 1p36 deletion syndrome (ORPHA:1606, very frequent)
- KIF7 (kinesin family member 7): Orofaciodigital syndrome type 6 (ORPHA:2754, frequent); acrocallosal syndrome (OMIM:200990, frequent)
- NF1: Neurofibromatosis type 1 due to NF1 mutation or intragenic deletion (ORPHA:363700, frequent)
- TBCK: hypotonia, infantile, with psychomotor retardation and characteristic facies 3 (OMIM:616900, 35/35)
- ASXL1: Bohring-Opitz syndrome (OMIM:605039, 15/17)
- NBAS: short stature-optic atrophy-Pelger-Huët anomaly syndrome (OMIM:614800, 28/34)
- GTF2IRD1: Williams syndrome (ORPHA:904, frequent)
- TCEAL1: neurodevelopmental disorder with gait disturbance, dysmorphic facies, and behavioral abnormalities, X-linked (OMIM:301094, 6/6)
- MARS1: severe early-onset pulmonary alveolar proteinosis due to MARS deficiency (OMIM:615486, 1/1)
- TRPS1: Trichorhinophalangeal syndrome type 1 (ORPHA:77258, frequent); Trichorhinophalangeal syndrome type 2 (ORPHA:502, occasional)
- PTBP1: STAD syndrome (OMIM:621495, 2/21)
- TAFAZZIN (tafazzin, phospholipid-lysophospholipid transacylase): Barth syndrome (ORPHA:111, frequent)
- ATP5F1E: Isolated ATP synthase deficiency (ORPHA:254913, frequent)
- TMEM218: Isolated Joubert syndrome (ORPHA:475, very frequent)
- CNTNAP2: CNTNAP2-related developmental and epileptic encephalopathy (ORPHA:163681, occasional); cortical dysplasia-focal epilepsy syndrome (OMIM:610042, 16/27)
- PPFIA3: PPFIA3-related neurodevelopmental disorder (OMIM:621122, 4/6)
- CHP1: spastic ataxia 9, autosomal recessive (OMIM:618438, 1/1)
- DCC: Horizontal gaze palsy with progressive scoliosis (ORPHA:2744, frequent); gaze palsy, familial horizontal, with progressive scoliosis, 2 (OMIM:617542, 2/4); Kallmann syndrome (ORPHA:478, occasional)
- NSD2: Rauch-Steindl syndrome (OMIM:619695, 7/7); Wolf-Hirschhorn syndrome (ORPHA:280, very frequent)
- USP7: Hao-Fountain syndrome due to USP7 mutation (OMIM:616863, 4/7); Hao-Fountain syndrome due to 16p13.2 microdeletion (ORPHA:500055, frequent)
- RHOBTB2: Alternating hemiplegia of childhood (ORPHA:2131, occasional); developmental and epileptic encephalopathy, 64 (OMIM:618004, 9/10)
- PEX2: Infantile Refsum disease (ORPHA:772, frequent); Neonatal adrenoleukodystrophy (ORPHA:44, very frequent); peroxisome biogenesis disorder 5A (Zellweger) (OMIM:614866, 3/4)
- SARS2: hyperuricemia-pulmonary hypertension-renal failure-alkalosis syndrome (OMIM:613845, 1/3)
- SNX14: Intellectual disability-coarse face-macrocephaly-cerebellar hypotrophy syndrome (ORPHA:397709, frequent); autosomal recessive spinocerebellar ataxia 20 (OMIM:616354, 28/29)
- EIF2S3: MEHMO syndrome (ORPHA:85282, frequent)
- BUD13: achalasia-progeroid syndrome (OMIM:621123, 3/5)
- RAP1B: thrombocytopenia 11 with multiple congenital anomalies and dysmorphic facies (OMIM:620654, 4/4)
- TGFB3: Rienhoff syndrome (OMIM:615582, 2/2)
- TPM2: congenital myopathy 23 (OMIM:609285, 1/2); Congenital fiber-type disproportion myopathy (ORPHA:2020, very frequent)
- PNPLA2: neutral lipid storage myopathy (OMIM:610717)
- RD3: Leber congenital amaurosis (ORPHA:65, frequent)
- GNPAT: rhizomelic chondrodysplasia punctata type 2 (OMIM:222765, 1/1)
- HEATR3: Diamond-Blackfan anemia 21 (OMIM:620072, 1/6)
- RNH1: encephalitis, acute, infection-induced, susceptibility to, 12 (OMIM:620461, 2/2)
- UBE4A: neurodevelopmental disorder with hypotonia and gross motor and speech delay (OMIM:619639, 7/8)
- MFF: encephalopathy due to defective mitochondrial and peroxisomal fission 2 (OMIM:617086, 3/3)
- COG1: COG1-congenital disorder of glycosylation (OMIM:611209, 1/1)
- ALG9: ALG9-congenital disorder of glycosylation (OMIM:608776, 2/2); ALG9-CDG (ORPHA:79328, frequent)
- FRYL: Pan-Chung-Bellen syndrome (OMIM:621049, 5/13)
- ATM (ATM serine/threonine kinase): Familial colorectal cancer Type X (ORPHA:440437, frequent)
- SOX11: intellectual developmental disorder with microcephaly and with or without ocular malformations or hypogonadotropic hypogonadism (OMIM:615866, 1/2)
- ITGB6: Alopecia-intellectual disability syndrome (ORPHA:2850, very frequent)
- GOSR2 (golgi SNAP receptor complex member 2): muscular dystrophy, congenital, with or without seizures (OMIM:620166, 3/3)
- MCCC1 (methylcrotonyl-CoA carboxylase subunit 1): 3-methylcrotonyl-CoA carboxylase 1 deficiency (OMIM:210200); 3-methylcrotonyl-CoA carboxylase deficiency (ORPHA:6, very frequent)
- ADSL: adenylosuccinate lyase deficiency (OMIM:103050, 5/7)
- B3GALNT2: Muscle-eye-brain disease (ORPHA:588, frequent); Walker-Warburg syndrome (ORPHA:899, very frequent)
- TK2: mitochondrial DNA depletion syndrome, myopathic form (OMIM:609560)
- DLD: pyruvate dehydrogenase E3 deficiency (OMIM:246900, 1/1)
- CARS1: microcephaly, developmental delay, and brittle hair syndrome (OMIM:618891, 1/4)
- KRAS (KRas proto-oncogene, GTPase): Noonan syndrome (ORPHA:648, frequent); Oculoectodermal syndrome (ORPHA:3339, frequent); Lynch syndrome (ORPHA:144, frequent); 3 more
- SLC25A15: ornithine translocase deficiency (OMIM:238970)
- GUCY2D: Leber congenital amaurosis (ORPHA:65, frequent)
- HMGA2: 12q14 microdeletion syndrome (ORPHA:94063, occasional)
- NUP54: dystonia 37, early-onset, with striatal lesions (OMIM:620427, 2/3)
- RPGRIP1: Leber congenital amaurosis (ORPHA:65, frequent)
- HEXA: Tay-Sachs disease (OMIM:272800)
- TRMT1: intellectual developmental disorder, autosomal recessive 68 (OMIM:618302, 1/4)
- ST3GAL5: GM3 synthase deficiency (OMIM:609056, 8/8)
- GTPBP2: Jaberi-Elahi syndrome (OMIM:617988, 3/4)
- BRPF1: Distal deletion 3p syndrome (ORPHA:1620, frequent)
- TNNC2: congenital myopathy 15 (OMIM:620161, 2/4)
- PNP: Purine nucleoside phosphorylase deficiency (ORPHA:760, occasional); purine nucleoside phosphorylase deficiency (OMIM:613179)
- EIF2B1: leukoencephalopathy with vanishing white matter 1 (OMIM:603896)
- CLIP2 (CAP-Gly domain containing linker protein 2): Williams syndrome (ORPHA:904, frequent)
- PPP1R21: neurodevelopmental disorder with hypotonia, facial dysmorphism, and brain abnormalities (OMIM:619383, 9/9)
- IARS1 (isoleucyl-tRNA synthetase 1): Growth delay-intellectual disability-hepatopathy syndrome (ORPHA:541423, frequent); growth retardation, intellectual developmental disorder, hypotonia, and hepatopathy (OMIM:617093, 2/3)
- ARID1A: intellectual disability, autosomal dominant 14 (OMIM:614607, 3/4)
- PGAP3: hyperphosphatasia with impaired intellectual development syndrome 4 (OMIM:615716, 5/5)
- CLCN4: intellectual disability, X-linked 49 (OMIM:300114, 1/1)
- FOXRED1: mitochondrial complex I deficiency, nuclear type 19 (OMIM:618241, 1/1); Isolated complex I deficiency (ORPHA:2609, very frequent)
- TMEM165: TMEM165-congenital disorder of glycosylation (OMIM:614727, 4/4)
- TOMM7: Garg-Mishra progeroid syndrome (OMIM:620601, 1/1)
- COLGALT1: brain small vessel disease 3 (OMIM:618360, 1/2)
- B9D1: Isolated Joubert syndrome (ORPHA:475, very frequent); Joubert syndrome 27 (OMIM:617120, 2/2)
- SLC18A3: congenital myasthenic syndrome 21 (OMIM:617239, 1/2)
- TCF4: Pitt-Hopkins syndrome (ORPHA:2896, very frequent); Pitt-Hopkins syndrome (OMIM:610954, 6/6)
- CFL2: nemaline myopathy 7 (OMIM:610687, 1/2)
- ANO1: intestinal dysmotility syndrome (OMIM:620045, 1/2)
- SMARCD1: Coffin-Siris syndrome 11 (OMIM:618779, 3/5)
- GCK: Isolated permanent neonatal diabetes mellitus (ORPHA:99885, occasional)
- IDH2: d-2-hydroxyglutaric aciduria 2 (OMIM:613657); D-2-hydroxyglutaric aciduria (ORPHA:79315, frequent)
- SCN4A: hypokalemic periodic paralysis, type 1 (OMIM:170400, 1/1); congenital myopathy 22A, classic (OMIM:620351, 2/2); congenital myopathy 22B (OMIM:620369, 5/10)
- PPP2R5D: Houge-Janssens syndrome 1 (OMIM:616355, 10/10)
- LONP1: CODAS syndrome (ORPHA:1458, frequent); CODAS syndrome (OMIM:600373, 2/8); Pyruvate dehydrogenase E1-alpha deficiency (ORPHA:79243, occasional)
- AGO1: neurodevelopmental disorder with language delay and behavioral abnormalities, with or without seizures (OMIM:620292, 15/20)
- AP1S1: MEDNIK syndrome (OMIM:609313, 5/6)
- LBX1: Congenital central hypoventilation syndrome (ORPHA:661, occasional)
- FLVCR1 (FLVCR choline and heme transporter 1): neurodevelopmental disorder with microcephaly, absent speech, and hypotonia (OMIM:621060, 20/26)
- FBXL4: mitochondrial DNA depletion syndrome 13 (OMIM:615471, 84/90)
- MT-TS1: mitochondrial complex IV deficiency, nuclear type 1 (OMIM:220110, 2/2)
- ARID2: Coffin-Siris syndrome 6 (OMIM:617808, 3/4)
- FKRP: muscular dystrophy-dystroglycanopathy type B5 (OMIM:606612, 8/9); Muscle-eye-brain disease (ORPHA:588, frequent); muscular dystrophy-dystroglycanopathy (congenital with brain and eye anomalies), type A1 (OMIM:236670); 1 more
- NAA20: intellectual developmental disorder, autosomal recessive 73 (OMIM:619717, 1/5)
- TRIM37: mulibrey nanism (OMIM:253250, 31/42)
- SCN3A: epilepsy, familial focal, with variable foci 4 (OMIM:617935, 1/1)
- FERRY3: intellectual developmental disorder, autosomal recessive 66 (OMIM:618221, 2/10)
- PLCB1: Epilepsy of infancy with migrating focal seizures (ORPHA:293181, frequent)
- ACTB: Baraitser-Winter syndrome 1 (OMIM:243310)
- CABP4: Leber congenital amaurosis (ORPHA:65, frequent)
- MICU1: proximal myopathy with extrapyramidal signs (OMIM:615673, 6/13)
- MRPL39: combined oxidative phosphorylation deficiency 59 (OMIM:620646, 2/3)
- ZIC1: craniosynostosis 6 (OMIM:616602, 3/9)
- MCM3AP: peripheral neuropathy, autosomal recessive, with or without impaired intellectual development (OMIM:618124, 2/2)
- UBR5: neurodevelopmental disorder with speech delay and behavioral abnormalities (OMIM:621372, 3/3)
- NDUFA11: Isolated complex I deficiency (ORPHA:2609, very frequent)
- INPP5K: muscular dystrophy, congenital, with cataracts and impaired intellectual development (OMIM:617404, 11/12)
- DNAJC30 (DnaJ heat shock protein family (Hsp40) member C30): Williams syndrome (ORPHA:904, frequent)
- AASS: hyperlysinemia (OMIM:238700)
- TNPO2: intellectual developmental disorder with hypotonia, impaired speech, and dysmorphic facies (OMIM:619556, 11/15)
- VPS41: spinocerebellar ataxia, autosomal recessive 29 (OMIM:619389, 8/9)
- RSRC1: intellectual developmental disorder, autosomal recessive 70 (OMIM:618402, 5/5)
- WARS1: neurodevelopmental disorder with microcephaly and speech delay, with or without brain abnormalities (OMIM:620317, 2/4)
- FDX2: mitochondrial myopathy, episodic, with optic atrophy and reversible leukoencephalopathy (OMIM:251900)
- TUBA1A: Tubulinopathy-associated dysgyria (ORPHA:467166, occasional); lissencephaly due to TUBA1A mutation (OMIM:611603); Lissencephaly due to TUBA1A mutation (ORPHA:171680, frequent); 1 more
- NANS: spondyloepimetaphyseal dysplasia, Genevieve type (OMIM:610442)
- SLC25A12 (solute carrier family 25 member 12): developmental and epileptic encephalopathy, 39 (OMIM:612949, 1/2)
- GABRB1 (gamma-aminobutyric acid type A receptor subunit beta1): developmental and epileptic encephalopathy, 45 (OMIM:617153, 1/1)
- FDXR: Optic atrophy-ataxia-peripheral neuropathy-global developmental delay syndrome (ORPHA:543470, frequent); multiple mitochondrial dysfunctions syndrome 9B (OMIM:620887, 10/11)
- TKT: transketolase deficiency (OMIM:617044, 3/5); Transketolase deficiency (ORPHA:488618, frequent)
- KMT2C: Kleefstra syndrome due to a point mutation (ORPHA:261652, very rare); Kleefstra syndrome 2 (OMIM:617768, 3/6)
- PMP22: Charcot-Marie-Tooth disease type 3 (OMIM:145900)
- MPC1: mitochondrial pyruvate carrier deficiency (OMIM:614741)
- NKAP: intellectual developmental disorder, X-linked, syndromic, Hackmann-Di Donato type (OMIM:301039, 10/10)
- BCOR: microphthalmia, syndromic 1 (OMIM:309800)
- PMS2: Lynch syndrome (ORPHA:144, frequent)
- INPP5E: Joubert syndrome with ocular anomaly (ORPHA:220493, very frequent); Joubert syndrome 1 (OMIM:213300); MORM syndrome (ORPHA:75858); 2 more
- OGDH: oxoglutaricaciduria (OMIM:203740, 2/2)
- NAA10: Ogden syndrome (OMIM:300855, 3/8); microphthalmia, syndromic 1 (OMIM:309800)
- SFXN4: growth and developmental delay-hypotonia-vision impairment-lactic acidosis syndrome (OMIM:615578, 2/2)
- NFU1: hereditary spastic paraplegia 93 (OMIM:620938, 3/3); Multiple mitochondrial dysfunctions syndrome type 1 (ORPHA:401869, frequent)
- CRLS1: combined oxidative phosphorylation deficiency 57 (OMIM:620167, 3/4)
- CACNA1S: congenital myopathy 18 (OMIM:620246, 11/11); hypokalemic periodic paralysis, type 1 (OMIM:170400, 1/1)
- PEX13: Infantile Refsum disease (ORPHA:772, frequent); Neonatal adrenoleukodystrophy (ORPHA:44, very frequent); peroxisome biogenesis disorder 11B (OMIM:614885, 1/1)
- PNPLA8: mitochondrial myopathy-lactic acidosis-deafness syndrome (OMIM:251950, 1/1)
- KCNA2: developmental and epileptic encephalopathy, 32 (OMIM:616366, 1/1)
- ECHS1: mitochondrial short-chain Enoyl-Coa hydratase 1 deficiency (OMIM:616277)
- DNM1L: encephalopathy, lethal, due to defective mitochondrial peroxisomal fission 1 (OMIM:614388, 2/2)
- LAMB1: cobblestone lissencephaly without muscular or ocular involvement (OMIM:615191, 3/4)
- NPAT: Familial colorectal cancer Type X (ORPHA:440437, frequent)
- STAC3: Bailey-Bloch congenital myopathy (OMIM:255995, 2/2); Native American myopathy (ORPHA:168572, frequent)
- ZNF699 (zinc finger protein 699): DEGCAGS syndrome (OMIM:619488, 6/13)
- WNK3: Prieto syndrome (OMIM:309610)
- PRF1: familial hemophagocytic lymphohistiocytosis 2 (OMIM:603553)
- PRKCZ: 1p36 deletion syndrome (ORPHA:1606, very frequent)
- OXCT1: Succinyl-CoA:3-oxoacid CoA transferase deficiency (ORPHA:832, occasional)
- MKS1: Joubert syndrome with ocular anomaly (ORPHA:220493, very frequent); Isolated Joubert syndrome (ORPHA:475, very frequent); Meckel syndrome, type 1 (OMIM:249000, 2/2)
- DDX11: Warsaw breakage syndrome (OMIM:613398)
- SOX10: Peripheral demyelinating neuropathy-central dysmyelinating leukodystrophy-Waardenburg syndrome-Hirschsprung disease (ORPHA:163746, very frequent); PCWH syndrome (OMIM:609136, 1/3); Kallmann syndrome (ORPHA:478, occasional)
- NTRK2: obesity, hyperphagia, and developmental delay (OMIM:613886, 1/1)
- C2CD3: Orofaciodigital syndrome type 14 (ORPHA:434179, frequent)
- FOXP1 (forkhead box P1): FOXP1 Syndrome (ORPHA:391372, occasional)
- TMEM67 (transmembrane protein 67): COACH syndrome 1 (OMIM:216360, 10/12); Joubert syndrome with hepatic defect (ORPHA:1454, very frequent); Joubert syndrome 6 (OMIM:610688, 2/2); 1 more
- TUBB: skin creases, congenital symmetric circumferential, 1 (OMIM:156610, 1/3)
- CASR (calcium sensing receptor): neonatal severe primary hyperparathyroidism (OMIM:239200); Neonatal severe primary hyperparathyroidism (ORPHA:417, very frequent)
- SLC25A19: Amish lethal microcephaly (ORPHA:99742, frequent)
- YARS1: neurologic, endocrine, and pancreatic disease, multisystem, infantile-onset 2 (OMIM:619418, 3/3)
- LMBR1: Laurin-Sandrow syndrome (ORPHA:2378, occasional)
- LAMB2: Synaptic congenital myasthenic syndrome (ORPHA:98915, frequent); Pierson syndrome (OMIM:609049, 5/19); Pierson syndrome (ORPHA:2670, frequent)
- KCNT1: Epilepsy of infancy with migrating focal seizures (ORPHA:293181, frequent); developmental and epileptic encephalopathy, 14 (OMIM:614959, 12/12)
- GBE1 (1,4-alpha-glucan branching enzyme 1): glycogen storage disease due to glycogen branching enzyme deficiency (OMIM:232500, 1/2)
- TMEM237: Joubert syndrome with renal defect (ORPHA:220497, very frequent); Joubert syndrome with oculorenal defect (ORPHA:2318, very frequent); Isolated Joubert syndrome (ORPHA:475, very frequent); 1 more
- L2HGDH: L-2-hydroxyglutaric aciduria (ORPHA:79314, frequent)
- MYMX: Carey-Fineman-Ziter syndrome (ORPHA:1358, very frequent)
- GCSH: multiple mitochondrial dysfunctions syndrome 7 (OMIM:620423, 4/5)
- MDGA2: developmental and epileptic encephalopathy 122 (OMIM:621608, 4/5)
- MMAB: methylmalonic aciduria, cblB type (OMIM:251110, 1/1)
- REV3L: Moebius syndrome (ORPHA:570, frequent)
- ACADSB: 2-methylbutyryl-CoA dehydrogenase deficiency (ORPHA:79157, occasional); 2-methylbutyryl-CoA dehydrogenase deficiency (OMIM:610006, 1/1)
- MDH2: developmental and epileptic encephalopathy, 51 (OMIM:617339, 3/3)
- MCOLN1: Mucolipidosis type IV (ORPHA:578, frequent); mucolipidosis type IV (OMIM:252650)
- SLC12A5: Epilepsy of infancy with migrating focal seizures (ORPHA:293181, frequent)
- ACAD8: isobutyryl-CoA dehydrogenase deficiency (OMIM:611283); Isobutyryl-CoA dehydrogenase deficiency (ORPHA:79159, occasional)
- DLAT: pyruvate dehydrogenase E2 deficiency (OMIM:245348, 1/2)
- TSEN15: pontocerebellar hypoplasia, type 2F (OMIM:617026, 2/4)
- DDX6: intellectual developmental disorder with impaired language and dysmorphic facies (OMIM:618653, 2/4)
- GTPBP3: combined oxidative phosphorylation defect type 23 (OMIM:616198, 4/12)
- CHRNB1: congenital myasthenic syndrome 2C (OMIM:616314); congenital myasthenic syndrome 2A (OMIM:616313)
- HACE1: spastic paraplegia-severe developmental delay-epilepsy syndrome (OMIM:616756)
- CAMSAP1: cortical dysplasia, complex, with other brain malformations 12 (OMIM:620316, 7/7)
- CCDC22: Ritscher-Schinzel syndrome 2 (OMIM:300963, 2/2); 3C syndrome (ORPHA:7, very frequent)
- MMACHC: Methylmalonic acidemia with homocystinuria, type cblC (ORPHA:79282, occasional); methylmalonic aciduria and homocystinuria type cblC (OMIM:277400)
- DNMT3A: Tatton-Brown-Rahman overgrowth syndrome (OMIM:615879, 1/1)
- AR: Kennedy disease (ORPHA:481, very frequent)
- KCNC2 (potassium voltage-gated channel subfamily C member 2): developmental and epileptic encephalopathy 103 (OMIM:619913, 2/9)
- ZC4H2: Wieacker-Wolff syndrome (OMIM:314580)
- SC5D: Lathosterolosis (ORPHA:46059, frequent)
- ADAT3: intellectual disability-strabismus syndrome (OMIM:615286, 10/24)
- ACACA: acetyl-coa carboxylase deficiency (OMIM:613933, 1/1)
- CPSF3 (cleavage and polyadenylation specific factor 3): neurodevelopmental disorder with microcephaly, hypotonia, nystagmus, and seizures (OMIM:619876, 5/8)
- AHCY: hypermethioninemia with deficiency of S-adenosylhomocysteine hydrolase (OMIM:613752, 1/1)
- HTRA2: 3-methylglutaconic aciduria type 8 (OMIM:617248, 1/5)
- B4GAT1: muscular dystrophy-dystroglycanopathy (congenital with brain and eye anomalies), type A13 (OMIM:615287, 1/4); Walker-Warburg syndrome (ORPHA:899, very frequent)
- NEFL: Charcot-Marie-Tooth disease type 1F (ORPHA:101085, occasional)
- GABRA2 (gamma-aminobutyric acid type A receptor subunit alpha2): developmental and epileptic encephalopathy, 78 (OMIM:618557, 3/5)
- WDR45B: neurodevelopmental disorder with spastic quadriplegia and brain abnormalities with or without seizures (OMIM:617977, 3/6)
- HSPG2: 1p36 deletion syndrome (ORPHA:1606, very frequent)
- EXT1 (exostosin glycosyltransferase 1): Trichorhinophalangeal syndrome type 2 (ORPHA:502, occasional)
- GEMIN4: neurodevelopmental disorder with microcephaly, cataracts, and renal abnormalities (OMIM:617913, 2/3)
- UBR7: Li-Campeau syndrome (OMIM:619189, 6/7)
- MED13: intellectual developmental disorder 61 (OMIM:618009, 3/13)
- SLC35A2: SLC35A2-congenital disorder of glycosylation (OMIM:300896, 5/8)
- SEPHS1: Ververi-Brady syndrome 2 (OMIM:621325, 7/8)
- CD59: primary CD59 deficiency (OMIM:612300)
- PURA: PURA-related severe neonatal hypotonia-seizures-encephalopathy syndrome due to a point mutation (OMIM:616158, 11/11)
- CHRND: congenital myasthenic syndrome 3B (OMIM:616322, 1/1); congenital myasthenic syndrome 3A (OMIM:616321, 1/1); congenital myasthenic syndrome 3C (OMIM:616323, 1/1)
- GDF6: Leber congenital amaurosis (ORPHA:65, frequent)
- RPS6KA3 (ribosomal protein S6 kinase A3): intellectual developmental disorder, X-linked 19 (OMIM:300844, 2/6); Symptomatic form of Coffin-Lowry syndrome in female carriers (ORPHA:276630, occasional); Coffin-Lowry syndrome (OMIM:303600); 1 more
- MECR: dystonia, childhood-onset, with optic atrophy and basal ganglia abnormalities (OMIM:617282, 2/7); MEPAN syndrome (ORPHA:508093, occasional)
- EXOSC3: Pontocerebellar hypoplasia type 1 (ORPHA:2254, very frequent)
- CEP104: Isolated Joubert syndrome (ORPHA:475, very frequent)
- KARS1: leukoencephalopathy, progressive, infantile-onset, with or without deafness (OMIM:619147, 6/8)
- CBL: Noonan syndrome (ORPHA:648, frequent); CBL-related disorder (OMIM:613563)
- EEFSEC: neurodevelopmental disorder with progressive spasticity and brain abnormalities (OMIM:621102, 3/3)
- RETREG1: neuropathy, hereditary sensory and autonomic, type 2A (OMIM:201300)
- RBSN: congenital myelofibrosis with anemia, neutropenia, developmental delay, and ocular abnormalities (OMIM:620939, 1/2); Kariminejad neurodevelopmental syndrome (OMIM:620937, 1/1)
- CHD5: parenti-mignot neurodevelopmental syndrome (OMIM:619873, 7/14)
- ALDH6A1: methylmalonate semialdehyde dehydrogenase deficiency (OMIM:614105, 1/1)
- GMPPB: Muscle-eye-brain disease (ORPHA:588, frequent); GMPPB-related limb-girdle muscular dystrophy R19 (ORPHA:363623, frequent); muscular dystrophy-dystroglycanopathy (congenital with brain and eye anomalies), type A14 (OMIM:615350, 2/8); 2 more
- CAMK2A: intellectual developmental disorder, autosomal dominant 53 (OMIM:617798, 7/14); intellectual developmental disorder, autosomal recessive 63 (OMIM:618095, 2/2)
- BICRA: Coffin-Siris syndrome 12 (OMIM:619325, 4/12)
- TRIO: intellectual developmental disorder, autosomal dominant 44, with microcephaly (OMIM:617061, 1/4)
- SNAP29: CEDNIK syndrome (OMIM:609528)
- FOCAD: liver disease, severe congenital (OMIM:619991, 1/14)
- D2HGDH: D-2-hydroxyglutaric aciduria (ORPHA:79315, frequent); D-2-hydroxyglutaric aciduria 1 (OMIM:600721, 1/2)
- IL17RD: Kallmann syndrome (ORPHA:478, occasional)
- IFT140: Leber congenital amaurosis (ORPHA:65, frequent); short-rib thoracic dysplasia 9 with or without polydactyly (OMIM:266920, 1/1); Cranioectodermal dysplasia 5 (OMIM:621180, 1/1)
- NDN: Prader-Willi syndrome due to paternal deletion of 15q11q13 type 2 (ORPHA:177904, frequent); Prader-Willi syndrome due to paternal deletion of 15q11q13 type 1 (ORPHA:177901, frequent); Prader-Willi syndrome due to maternal uniparental disomy of chromosome 15 (ORPHA:98754, frequent)
- H3-3A: Bryant-Li-Bhoj neurodevelopmental syndrome 1 (OMIM:619720, 27/33)
- ABAT: Gamma-aminobutyric acid transaminase deficiency (ORPHA:2066, very frequent); GABA aminotransaminase deficiency (OMIM:613163, 2/2)
- CELF2: developmental and epileptic encephalopathy 97 (OMIM:619561, 2/5)
- PHKB: glycogen storage disease IXb (OMIM:261750, 2/15); Glycogen storage disease due to liver and muscle phosphorylase kinase deficiency (ORPHA:79240, occasional)
- CREBBP: Rubinstein-Taybi syndrome due to 16p13.3 microdeletion (ORPHA:353281, occasional); Rubinstein-Taybi syndrome due to CREBBP mutations (ORPHA:353277, occasional); Rubinstein-Taybi syndrome due to CREBBP mutations (OMIM:180849, 4/4)
- HSPD1: leukodystrophy, hypomyelinating, 4 (OMIM:612233, 10/10)
- LTC4S: Leukotriene C4 Synthase Deficiency (OMIM:614037)
- FGF8: Kallmann syndrome (ORPHA:478, occasional)
- LSS: Alopecia-intellectual disability syndrome (ORPHA:2850, very frequent)
- PIGA: multiple congenital anomalies-hypotonia-seizures syndrome 2 (OMIM:300868, 3/3); Epilepsy of infancy with migrating focal seizures (ORPHA:293181, frequent); NEURODEVELOPMENTAL DISORDER WITH EPILEPSY AND HEMOCHROMATOSIS (OMIM:301072, 3/4)
- HDAC8: Cornelia de Lange syndrome (ORPHA:199, occasional)
- DMD: Duchenne muscular dystrophy (OMIM:310200)
- B4GALT1: B4GALT1-congenital disorder of glycosylation (OMIM:607091, 2/2)
- ITGA3: epidermolysis bullosa, junctional 7, with interstitial lung disease and nephrotic syndrome (OMIM:614748)
- EMX2 (empty spiracles homeobox 2): Kallmann syndrome (ORPHA:478, occasional)
- USP45: Leber congenital amaurosis (ORPHA:65, frequent)
- SPATA7: Leber congenital amaurosis (ORPHA:65, frequent)
